Phenotype: Compound muscle action potential amplitude facilitation
Species: Homo sapiens
Database: Human Phenotype Ontology gene annotations
Description: Compound muscle action potential amplitude (CMAP) facilitation denotes an increase in tendon reflexes, strength, or CMAP amplitude after 10 seconds of maximal voluntary contraction.
Identifier: HP:0025680
Synonyms: CMAP facilitation
Parent terms: is a Abnormal peripheral action potential amplitude

Genes with this phenotype in their diseases (1):
- SYT2 (synaptotagmin 2): congenital myasthenic syndrome 7 (OMIM:616040, 6/8)
